Organism: Homo sapiens
Source: DisGeNET, all sources
Class: Disease or Syndrome

Score 0.3 or more (11):
- ADH1B (alcohol dehydrogenase 1B (class I), beta polypeptide)
- ALOX5AP (arachidonate 5-lipoxygenase activating protein)
- F2 (coagulation factor II, thrombin)
- F5 (coagulation factor V)
- HBA1 (hemoglobin subunit alpha 1)
- NOS3 (nitric oxide synthase 3)
- NPY (neuropeptide Y)
- PLAT (plasminogen activator, tissue type)
- PLAU (plasminogen activator, urokinase)
- PRKCH (protein kinase C eta)
- VDR (vitamin D receptor)

Disease: Cerebral Infarction, Left Hemisphere
UMLS: C0751010
